Organism: Homo sapiens
Source: Enrichr library Rare Diseases AutoRIF Gene Lists
Set type: genes associated with a disease
Resource: https://amp.pharm.mssm.edu/geneshot/

Genes (47):
- ADORA2B (adenosine A2b receptor)
- C2 (complement C2)
- PEG3 (paternally expressed 3)
- TNF (tumor necrosis factor)
- NPC1 (NPC intracellular cholesterol transporter 1)
- BHMT (betaine--homocysteine S-methyltransferase)
- FTCD (formimidoyltransferase cyclodeaminase)
- TYR (tyrosinase)
- BDNF (brain derived neurotrophic factor)
- MAT2A (methionine adenosyltransferase 2A)
- TG (thyroglobulin)
- FGF2 (fibroblast growth factor 2)
- PEMT (phosphatidylethanolamine N-methyltransferase)
- FAH (fumarylacetoacetate hydrolase)
- LUM (lumican)
- NBAS (NBAS subunit of NRZ tethering complex)
- INA (internexin neuronal intermediate filament protein alpha)
- ADK (adenosine kinase)
- AHCY (adenosylhomocysteinase)
- MPV17 (mitochondrial inner membrane protein MPV17)
- NPC2 (NPC intracellular cholesterol transporter 2)
- ABCA1 (ATP binding cassette subfamily A member 1)
- ABCG1 (ATP binding cassette subfamily G member 1)
- OTC (ornithine transcarbamylase)
- CTNS (cystinosin, lysosomal cystine transporter)
- TPM3 (tropomyosin 3)
- CTH (cystathionine gamma-lyase)
- IDE (insulin degrading enzyme)
- MSC (musculin)
- TNFSF10 (TNF superfamily member 10)
- DGUOK (deoxyguanosine kinase)
- CBS (cystathionine beta-synthase)
- NT5E (5'-nucleotidase ecto)
- GNMT (glycine N-methyltransferase)
- IL10 (interleukin 10)
- MAT1A (methionine adenosyltransferase 1A)
- SLC25A13 (solute carrier family 25 member 13)
- CIC (capicua transcriptional repressor)
- PEX6 (peroxisomal biogenesis factor 6)
- ADORA1 (adenosine A1 receptor)
- MEST (mesoderm specific transcript)
- MADD (MAP kinase activating death domain)
- SNRPN (small nuclear ribonucleoprotein polypeptide N)
- MCC (MCC regulator of Wnt signaling pathway)
- SOD1 (superoxide dismutase 1)
- CASP3 (caspase 3)
- MTHFR (methylenetetrahydrofolate reductase)

Gene list: Glycine N-methyltransferase deficiency
